Transcription factor: THAP1 (THAP domain containing 1)
Species: Homo sapiens
Database: ChEA3 tissue library, endocrine glands
Content: genes co-expressed with the factor in samples of this tissue

Co-expressed genes (300):
ELK1, SIRT1, BAGE2, ADNP2, PLD6, TUBB2A, ZNF670, CCNT1, RLF, MAFG, ZNF35, TNFSF9, CDK5R1, GEM, ADCY10, ZNF878, MTND5P26, PPP1R15A, TAF9, ELL, CTD-2540L5.9, LCORL, CBX5P1, RP11-514P8.7, DLX2,
ARL5B, RP11-18B3.2, NEU1, MXD1, MARK2P8, ETF1, HMGB1P14, ATG12, YRDC, SMCR8, SRP72P2, SNAPC1, NUP58, RELT, FOXD1, MAGEA2, ALKBH1, LRTM3, CREBRF, RRAGC, ZNF322P1, RP11-575G13.2, KYAT1, SQSTM1, DNTTIP2,
SLC7A5P1, RBM15, SRFBP1, AC002075.3, MAGEA3, HSP90AA6P, MTND4P32, RP11-392O18.2, ZSCAN20, RPL21P121, CHD1, PPP2R2A, RP11-393I2.2, LY96, ZNF207, COX6A1P2, USP36, CBL, LSMEM1, MIMS1, VCF1, WDR49, SCML1, ZNF281, PLAGL2,
RP11-635N19.2, GAD2, GAS2L3, ATG14, RAB8B, MEX3B, TMEM38B, PI4K2A, RASAL2, KPNA4, B3GNT5, M6PR, ILRUN, TMED7-TICAM2, RNF114, ATP6V0D1, CENPQ, RP11-529H22.1, ZFYVE1, SLC35A2, ADAM21, RPL7AP65, NFIL3, RP11-737O24.3, ZNF473,
LRRC8E, KLHL15, ZBTB11, ZNF416, HIF1A, TEX10, SLC7A5P2, MAP3K19, PLEKHF2, MTF1, ATG3, LAMP2, ZNF654, SLC3A2, HEXB, NUFIP2, TCF24, OVGP1, RBM48P1, FTH1P15, RBM27, GLA, ADAM20, ZNF280A, SMURF1,
RP11-235P11.1, PUM1, YOD1, PINX1, POLR3D, PAQR3, ZBTB34, CELF1, AC004945.1, RBM12, RP11-767N6.2, AOC2, MYSM1, TAF4B, ZBTB43, NEMP1, EPG5, CTBP2P8, CTD-2410N18.5, AC006355.3, FOXN2, IQCJ-SCHIP1, SDCBP, ZNF695, ZSWIM6,
MTATP6P19, PIP4P1, ODC1, CDK7, RP11-156P1.2, RNF103-CHMP3, GPATCH3, MEX3C, GPR3, MTCYBP32, EIF5A2, PNRC2P1, TRMT61A, ATP6V0E1, RCOR1, HSPBAP1, RP4-814D15.1, C4orf46, PPP2R3C, TUBB2BP1, VAPA, CBARP, KLHL26, TMPRSS15, CALCR,
SPTY2D1, RP11-544O24.2, PMAIP1, DYRK3, TFAP2E, OCLM, TOR1B, FEM1C, CSNK2A2, RAD18, TSC22D2, COX10, DOHH, CLCF1, AC007919.18, ATP6V1B2, RP11-536L3.4, SEC61A2, RPL12P24, FTH1P7, CLDND1, FASTKD5, FERMT2, PRNP, TLCD3A,
MCTP1, EAF1, ZNF317, CTSA, TATDN1P1, VPS18, PPM1AP1, SLC19A2, WDR47, ZSWIM4, TRPC4, NFKBIB, GJA9, RP11-397P13.6, SNAI1, SOCS4, OSTM1, AC009022.1, UBXN7, LAMTOR3, MAGEA2B, CDK2, ZFYVE26, RP11-59E19.3, HRH1,
RBM24, RAB3B, LRIF1, ERF, RP11-14I17.1, ZNF57, SNX8, GNL2, DNA2, RP5-864K19.6, STX3, MIPEPP1, SPATA25, CEP295NL, ZNF433, GPR176, TET3, EIF5, PEA15, AL590235.1, ZNF887P, TRPM7, CFHR4, ZNF222, MFAP3,
GNA13, LIN54, RYBP, SGPP1, RPSAP52, AC006486.9, SUMO4, POLR2K, MAPK6, AC010240.2, ZNF833P, CTNS, NXT2, NEU3, ULBP2, GPC5, TXLNG, SHOX2, CDKN2AIP, ZNF441, KRASP1, CRY1, CHRM4, TUFT1, USP12,
CKS1BP3, RP11-45M22.4, VMA21, AC024592.12, WNT16, YES1, ARL8B, AKAP17BP, CABLES2, SACK1G, TMPRSS11F, NUP153, RP11-1070B7.3, MARK2P17, OSBPL8, DCAF13, DVL2, UBR4, RHEB, PPM1D, RPS26P6, RAD17P2, NCR3LG1, LIN7C, RPS2P1
